SUCLG2 (Homo sapiens): relations recorded in MSigDB transcription factor motif sets

SUCLG2 has its expression controlled by LHX3; MAX; MYC; VSX1.